Organism: Canis lupus familiaris
Source: Gene Ontology annotations
Aspect: molecular function
Evidence codes: IBA biological aspect of ancestor; IEA electronic annotation

Genes annotated directly (4):
- ERBB4 (erb-b2 receptor tyrosine kinase 4): enables, IBA; IEA
- EREG (epiregulin): enables, IBA; IEA
- HBEGF: enables, IBA; IEA
- GRAP (GRB2 related adaptor protein): enables, IBA

Genes annotated directly: enables, IEA (15):
- AGR2 (anterior gradient 2, protein disulphide isomerase family member)
- AREG (amphiregulin)
- BTC (betacellulin)
- CBLC (Cbl proto-oncogene C)
- CCDC88A (coiled-coil domain containing 88A)
- CNOT9 (CCR4-NOT transcription complex subunit 9)
- EGF
- EPGN (epithelial mitogen)
- FER (FER tyrosine kinase)
- PLSCR1 (phospholipid scramblase 1)
- SACK1B (scaffolding CK1 anchoring protein B)
- SNX4 (sorting nexin 4)
- SOCS5 (suppressor of cytokine signaling 5)
- TGFA
- VAV2 (vav guanine nucleotide exchange factor 2)

GO term: epidermal growth factor receptor binding
Binding to an epidermal growth factor receptor.
Identifier: GO:0005154
Synonyms: EGF receptor binding; EGFR binding; TGF-alpha receptor binding; TGFalpha receptor binding; transforming growth factor alpha receptor binding
Parent terms: is a growth factor receptor binding
